ubiquitin-dependent protein catabolic process (GO:0006511) (part 2 of 2)
Homo sapiens, miEAA, GO Annotations indirect mature

microRNAs, continued:
hsa-miR-326, hsa-miR-513c-5p, hsa-miR-711, hsa-miR-4635, hsa-miR-6848-5p, hsa-miR-1207-5p, hsa-miR-4662a-3p, hsa-miR-5189-3p, hsa-miR-5571-5p, hsa-miR-767-5p, hsa-miR-374b-5p, hsa-miR-4458, hsa-miR-6133, hsa-miR-3679-5p, hsa-miR-5006-3p, hsa-miR-4703-5p, hsa-miR-1245a, hsa-miR-6852-5p, hsa-miR-4483, hsa-miR-4781-3p, hsa-miR-559, hsa-miR-30a-3p, hsa-miR-6801-5p, hsa-miR-8077, hsa-miR-3198,
hsa-miR-6165, hsa-miR-512-5p, hsa-miR-4324, hsa-miR-548t-5p, hsa-miR-149-5p, hsa-miR-215-5p, hsa-miR-1304-3p, hsa-miR-521, hsa-miR-1287-5p, hsa-miR-33b-5p, hsa-let-7g-3p, hsa-miR-758-5p, hsa-miR-4647, hsa-miR-6826-3p, hsa-miR-9-5p, hsa-miR-6132, hsa-miR-766-5p, hsa-miR-3125, hsa-miR-6511a-5p, hsa-miR-4685-5p, hsa-miR-3618, hsa-miR-3124-3p, hsa-miR-4283, hsa-miR-4726-3p, hsa-miR-6758-5p,
hsa-miR-3689c, hsa-miR-299-3p, hsa-miR-6728-3p, hsa-miR-6819-5p, hsa-miR-1264, hsa-miR-5687, hsa-miR-98-3p, hsa-miR-450b-5p, hsa-miR-4721, hsa-miR-7162-5p, hsa-miR-485-5p, hsa-miR-4653-3p, hsa-miR-4722-3p, hsa-miR-577, hsa-miR-96-5p, hsa-miR-7154-3p, hsa-miR-548ad-5p, hsa-miR-31-3p, hsa-miR-5001-5p, hsa-miR-132-5p, hsa-miR-6800-5p, hsa-miR-583, hsa-miR-20a-5p, hsa-miR-6083, hsa-miR-548o-3p,
hsa-miR-6799-3p, hsa-miR-4712-3p, hsa-miR-921, hsa-miR-365a-5p, hsa-miR-3972, hsa-miR-92a-1-5p, hsa-miR-6802-3p, hsa-miR-548av-5p, hsa-miR-4264, hsa-miR-6769b-5p, hsa-miR-122b-3p, hsa-miR-4676-3p, hsa-miR-6514-3p, hsa-miR-8079, hsa-miR-4636, hsa-miR-513b-5p, hsa-miR-5197-3p, hsa-miR-4274, hsa-miR-4751, hsa-miR-628-5p, hsa-miR-579-3p, hsa-miR-4743-3p, hsa-miR-17-5p, hsa-miR-3919, hsa-miR-5707,
hsa-miR-6810-5p, hsa-miR-6895-3p, hsa-miR-4309, hsa-miR-3173-3p, hsa-miR-4487, hsa-miR-4999-5p, hsa-miR-200c-5p, hsa-miR-6838-5p, hsa-miR-4524b-5p, hsa-miR-548aj-3p, hsa-miR-6793-3p, hsa-miR-6506-5p, hsa-miR-1225-3p, hsa-miR-6825-5p, hsa-miR-4763-5p, hsa-miR-378a-3p, hsa-miR-4492, hsa-miR-410-3p, hsa-miR-4531, hsa-miR-744-5p, hsa-miR-6742-3p, hsa-miR-29b-3p, hsa-miR-129-5p, hsa-miR-4674, hsa-miR-18a-5p,
hsa-miR-514b-3p, hsa-miR-512-3p, hsa-miR-1304-5p, hsa-miR-548ah-3p, hsa-miR-5196-5p, hsa-miR-3123, hsa-miR-302d-3p, hsa-miR-3692-3p, hsa-miR-629-3p, hsa-miR-1251-3p, hsa-miR-548h-5p, hsa-miR-4441, hsa-miR-526b-5p, hsa-miR-1255a, hsa-miR-7109-3p, hsa-miR-5590-5p, hsa-miR-1179, hsa-miR-6877-5p, hsa-miR-4779, hsa-miR-3916, hsa-miR-30e-5p, hsa-miR-5699-3p, hsa-miR-4282, hsa-miR-4425, hsa-miR-198,
hsa-miR-6781-3p, hsa-miR-3064-3p, hsa-miR-4516, hsa-miR-4436b-5p, hsa-miR-148b-3p, hsa-miR-3941, hsa-miR-3663-3p, hsa-miR-6128, hsa-miR-4777-3p, hsa-miR-5688, hsa-miR-5011-5p, hsa-miR-6780a-3p, hsa-miR-125a-5p, hsa-miR-3158-5p, hsa-miR-204-5p, hsa-miR-1226-3p, hsa-miR-496, hsa-miR-1299, hsa-miR-4769-5p, hsa-miR-653-5p, hsa-miR-5588-3p, hsa-miR-424-5p, hsa-miR-548f-3p, hsa-miR-518f-3p, hsa-miR-603,
hsa-miR-5579-5p, hsa-miR-5683, hsa-miR-6739-5p, hsa-miR-548k, hsa-miR-6855-3p, hsa-miR-4750-5p, hsa-miR-514b-5p, hsa-miR-455-3p, hsa-miR-5581-5p, hsa-miR-6819-3p, hsa-miR-4524b-3p, hsa-miR-605-3p, hsa-miR-3911, hsa-miR-4652-3p, hsa-miR-210-3p, hsa-miR-608, hsa-miR-487a-5p, hsa-miR-3143, hsa-miR-34a-5p, hsa-miR-298, hsa-miR-5187-5p, hsa-miR-548x-3p, hsa-miR-302a-3p, hsa-miR-4717-5p, hsa-miR-4786-3p,
hsa-miR-4697-5p, hsa-miR-3168, hsa-miR-550a-5p, hsa-miR-3135b, hsa-let-7c-3p, hsa-miR-92a-2-5p, hsa-miR-126-5p, hsa-miR-550b-2-5p, hsa-miR-3176, hsa-miR-499a-5p, hsa-miR-656-5p, hsa-miR-135a-5p, hsa-miR-520e-3p, hsa-miR-33a-3p, hsa-miR-106a-5p, hsa-miR-382-3p, hsa-miR-199b-5p, hsa-miR-1276, hsa-miR-7850-5p, hsa-miR-1228-3p, hsa-miR-4266, hsa-miR-519e-5p, hsa-miR-3127-3p, hsa-miR-219a-2-3p, hsa-miR-4794,
hsa-miR-3157-5p, hsa-miR-876-3p, hsa-miR-548an, hsa-miR-548av-3p, hsa-miR-6880-5p, hsa-miR-5579-3p, hsa-miR-1306-5p, hsa-miR-4517, hsa-miR-6805-5p, hsa-miR-29a-5p, hsa-miR-6788-5p, hsa-miR-3929, hsa-miR-4252, hsa-miR-216a-3p, hsa-miR-6730-3p, hsa-miR-99b-5p, hsa-miR-6502-3p, hsa-miR-3960, hsa-miR-6866-5p, hsa-miR-6868-5p, hsa-miR-141-5p, hsa-miR-3936, hsa-miR-3918, hsa-miR-140-3p, hsa-miR-133b,
hsa-miR-487b-5p, hsa-miR-32-5p, hsa-miR-3199, hsa-miR-7113-5p, hsa-miR-5706, hsa-miR-423-3p, hsa-miR-6753-3p, hsa-miR-1183, hsa-miR-3147, hsa-miR-7158-5p, hsa-miR-4504, hsa-miR-5195-5p, hsa-miR-939-5p, hsa-miR-3132, hsa-miR-8067, hsa-let-7i-5p, hsa-miR-1914-5p, hsa-miR-888-5p, hsa-miR-4257, hsa-miR-1238-3p, hsa-miR-3165, hsa-miR-21-5p, hsa-miR-4700-3p, hsa-miR-489-3p, hsa-miR-6875-5p,
hsa-miR-18a-3p, hsa-miR-34b-3p, hsa-miR-4457, hsa-miR-221-3p, hsa-miR-495-3p, hsa-miR-4524a-3p, hsa-miR-4670-3p, hsa-miR-6726-5p, hsa-miR-6799-5p, hsa-miR-6501-3p, hsa-miR-548ah-5p, hsa-miR-3151-5p, hsa-miR-4306, hsa-miR-6856-3p, hsa-miR-6784-3p, hsa-miR-588, hsa-miR-2110, hsa-miR-3177-5p, hsa-miR-6873-3p, hsa-let-7c-5p, hsa-miR-6505-5p, hsa-miR-548au-5p, hsa-miR-5001-3p, hsa-miR-3192-5p, hsa-miR-519b-3p,
hsa-miR-1225-5p, hsa-miR-193b-5p, hsa-miR-4640-5p, hsa-miR-542-5p, hsa-miR-548p, hsa-miR-345-3p, hsa-miR-106b-3p, hsa-miR-340-5p, hsa-miR-377-3p, hsa-miR-761, hsa-miR-3614-5p, hsa-miR-6777-5p, hsa-miR-519e-3p, hsa-miR-6811-5p, hsa-miR-376a-5p, hsa-miR-107, hsa-miR-510-5p, hsa-miR-6813-5p, hsa-miR-449b-5p, hsa-miR-6731-5p, hsa-miR-136-5p, hsa-miR-631, hsa-miR-4695-5p, hsa-miR-4468, hsa-miR-4707-3p,
hsa-miR-7108-3p, hsa-miR-4677-3p, hsa-miR-149-3p, hsa-miR-371a-3p, hsa-miR-607, hsa-miR-195-5p, hsa-miR-620, hsa-miR-548ag, hsa-miR-4708-5p, hsa-miR-100-5p, hsa-miR-548c-5p, hsa-miR-6732-5p, hsa-miR-3609, hsa-miR-5681b, hsa-miR-363-3p, hsa-miR-627-3p, hsa-miR-4755-5p, hsa-miR-5190, hsa-miR-6865-3p, hsa-miR-6883-5p, hsa-miR-515-5p, hsa-miR-513a-5p, hsa-let-7a-5p, hsa-let-7i-3p, hsa-miR-4704-3p,
hsa-miR-4652-5p, hsa-miR-4748, hsa-miR-640, hsa-miR-3660, hsa-miR-6513-3p, hsa-miR-4270, hsa-miR-610, hsa-miR-92a-3p, hsa-miR-3194-3p, hsa-miR-633, hsa-miR-3118, hsa-miR-6759-5p, hsa-miR-548x-5p, hsa-miR-3909, hsa-miR-6757-3p, hsa-miR-493-5p, hsa-miR-7847-3p, hsa-miR-219b-3p, hsa-miR-6124, hsa-miR-150-5p, hsa-miR-1255b-5p, hsa-miR-5702, hsa-miR-6735-5p, hsa-miR-148b-5p, hsa-miR-3649,
hsa-miR-136-3p, hsa-miR-4481, hsa-miR-6716-5p, hsa-miR-6792-3p, hsa-miR-151a-3p, hsa-miR-6780a-5p, hsa-miR-624-3p, hsa-miR-505-3p, hsa-miR-3680-3p, hsa-miR-6130, hsa-miR-6831-5p, hsa-miR-4437, hsa-miR-7107-3p, hsa-miR-3127-5p, hsa-miR-6505-3p, hsa-miR-4764-3p, hsa-miR-425-3p, hsa-miR-30b-5p, hsa-miR-590-3p, hsa-miR-3619-5p, hsa-miR-5009-3p, hsa-miR-8485, hsa-miR-510-3p, hsa-miR-141-3p, hsa-miR-6801-3p,
hsa-miR-548d-3p, hsa-miR-4632-5p, hsa-miR-27b-3p, hsa-miR-6722-3p, hsa-miR-551b-5p, hsa-miR-1294, hsa-miR-6745, hsa-miR-6818-3p, hsa-miR-191-5p, hsa-miR-18b-5p, hsa-miR-6796-5p, hsa-miR-4538, hsa-miR-2277-3p, hsa-miR-1233-3p, hsa-miR-6804-3p, hsa-miR-3197, hsa-miR-7151-3p, hsa-miR-875-3p, hsa-miR-4659b-3p, hsa-miR-4773, hsa-miR-6728-5p, hsa-miR-5093, hsa-miR-3619-3p, hsa-miR-6758-3p, hsa-miR-122-5p,
hsa-miR-146b-3p, hsa-miR-6507-5p, hsa-miR-4735-3p, hsa-miR-2909, hsa-miR-5692c, hsa-miR-8072, hsa-miR-218-5p, hsa-miR-4744, hsa-miR-7153-3p, hsa-miR-5583-5p, hsa-miR-6878-3p, hsa-miR-6843-3p, hsa-miR-4772-3p, hsa-miR-1976, hsa-miR-1470, hsa-miR-3685, hsa-miR-6889-3p, hsa-miR-6073, hsa-miR-34b-5p, hsa-miR-1277-5p, hsa-miR-10a-5p, hsa-miR-6079, hsa-miR-6763-5p, hsa-miR-8082, hsa-miR-7843-3p,
hsa-miR-3662, hsa-miR-4689, hsa-miR-384, hsa-miR-581, hsa-miR-1251-5p, hsa-miR-29b-2-5p, hsa-miR-6832-3p, hsa-miR-99a-5p, hsa-miR-7973, hsa-miR-1224-3p, hsa-miR-585-5p, hsa-miR-6746-5p, hsa-miR-6874-3p, hsa-miR-211-3p, hsa-miR-4771, hsa-miR-493-3p, hsa-miR-4762-5p, hsa-miR-6756-5p, hsa-miR-339-3p, hsa-miR-5197-5p, hsa-miR-924, hsa-miR-4717-3p, hsa-miR-101-3p, hsa-miR-4475, hsa-miR-4640-3p,
hsa-miR-4724-5p, hsa-miR-4739, hsa-miR-6834-5p, hsa-miR-7108-5p, hsa-let-7a-3p, hsa-miR-3659, hsa-miR-4797-3p, hsa-miR-520d-5p, hsa-miR-4795-3p, hsa-miR-219a-1-3p, hsa-miR-642b-3p, hsa-miR-484, hsa-miR-3924, hsa-miR-548j-3p, hsa-miR-6727-3p, hsa-miR-3617-5p, hsa-miR-1252-5p, hsa-miR-200b-3p, hsa-miR-1180-5p, hsa-miR-4740-3p, hsa-miR-7160-5p, hsa-miR-325, hsa-miR-421, hsa-let-7f-1-3p, hsa-miR-1178-5p,
hsa-miR-676-3p, hsa-miR-4723-5p, hsa-miR-6821-3p, hsa-miR-4691-5p, hsa-miR-3674, hsa-miR-6822-3p, hsa-miR-4514, hsa-miR-4495, hsa-miR-19b-3p, hsa-miR-5583-3p, hsa-miR-6795-3p, hsa-miR-3944-5p, hsa-let-7g-5p, hsa-miR-5691, hsa-miR-377-5p, hsa-miR-5591-5p, hsa-miR-20b-3p, hsa-miR-549a-3p, hsa-miR-431-5p, hsa-miR-3154, hsa-miR-328-3p, hsa-miR-890, hsa-miR-3942-3p, hsa-miR-4666a-5p, hsa-miR-6072,
hsa-miR-106a-3p, hsa-miR-619-5p, hsa-miR-4753-5p, hsa-miR-3126-3p, hsa-miR-6869-5p, hsa-miR-2861, hsa-miR-25-5p, hsa-miR-4502, hsa-miR-519d-5p, hsa-miR-3152-5p, hsa-miR-6798-3p, hsa-miR-4774-3p, hsa-miR-98-5p, hsa-miR-1184, hsa-let-7f-5p, hsa-miR-4738-3p, hsa-miR-197-5p, hsa-miR-202-3p, hsa-miR-6762-5p, hsa-miR-2355-3p, hsa-miR-6499-3p, hsa-miR-939-3p, hsa-miR-548t-3p, hsa-miR-6842-3p, hsa-miR-5007-5p,
hsa-miR-148a-5p, hsa-miR-4423-3p, hsa-miR-6891-5p, hsa-miR-3145-3p, hsa-miR-6510-5p, hsa-miR-4263, hsa-miR-4714-5p, hsa-miR-542-3p, hsa-miR-1229-5p, hsa-miR-520h, hsa-miR-6840-3p, hsa-miR-148a-3p, hsa-miR-6894-5p, hsa-miR-30e-3p, hsa-miR-3116, hsa-miR-1468-3p, hsa-miR-4267, hsa-miR-4469, hsa-miR-4701-3p, hsa-miR-584-5p, hsa-miR-320b, hsa-miR-649, hsa-miR-302e, hsa-miR-146b-5p, hsa-miR-4716-3p,
hsa-miR-6086, hsa-miR-451a, hsa-miR-888-3p, hsa-miR-4790-5p, hsa-miR-6718-5p, hsa-miR-4276, hsa-miR-143-5p, hsa-miR-3128, hsa-miR-5787, hsa-miR-127-5p, hsa-miR-6778-5p, hsa-miR-5689, hsa-miR-4482-3p, hsa-miR-1278, hsa-miR-27b-5p, hsa-miR-4279, hsa-miR-619-3p, hsa-miR-8059, hsa-miR-6730-5p, hsa-miR-203a-3p, hsa-miR-4486, hsa-miR-3115, hsa-miR-6882-3p, hsa-miR-7977, hsa-miR-6720-3p,
hsa-miR-6507-3p, hsa-miR-7852-3p, hsa-miR-16-2-3p, hsa-miR-3923, hsa-miR-769-5p, hsa-miR-5703, hsa-miR-3942-5p, hsa-miR-4300, hsa-miR-302c-5p, hsa-miR-188-3p, hsa-miR-6824-5p, hsa-miR-361-5p, hsa-miR-451b, hsa-miR-5089-5p, hsa-miR-1245b-3p, hsa-miR-6837-5p, hsa-miR-1285-5p, hsa-miR-152-5p, hsa-miR-3940-3p, hsa-miR-497-5p, hsa-miR-4787-5p, hsa-miR-95-5p, hsa-miR-6842-5p, hsa-miR-548b-5p, hsa-miR-3611,
hsa-miR-192-5p, hsa-miR-644a, hsa-miR-10a-3p, hsa-miR-3065-3p, hsa-miR-214-5p, hsa-miR-4786-5p, hsa-miR-4308, hsa-miR-548aa, hsa-miR-25-3p, hsa-miR-2355-5p, hsa-miR-203b-3p, hsa-let-7d-5p, hsa-miR-380-3p, hsa-miR-1226-5p, hsa-miR-1825, hsa-miR-1972, hsa-miR-4450, hsa-miR-518a-5p, hsa-miR-2681-5p, hsa-miR-2113, hsa-miR-6894-3p, hsa-miR-4494, hsa-miR-498-5p, hsa-miR-197-3p, hsa-miR-516b-5p,
hsa-miR-4329, hsa-miR-2276-5p, hsa-miR-4768-3p, hsa-miR-548am-3p, hsa-miR-504-5p, hsa-miR-6833-5p, hsa-miR-3937, hsa-miR-6804-5p, hsa-miR-6134, hsa-let-7e-5p, hsa-miR-4255, hsa-miR-676-5p, hsa-miR-5682, hsa-miR-670-3p, hsa-miR-145-5p, hsa-miR-4796-3p, hsa-miR-641, hsa-miR-6797-5p, hsa-miR-526b-3p, hsa-miR-6893-5p, hsa-miR-4742-3p, hsa-miR-6741-3p, hsa-miR-363-5p, hsa-miR-33b-3p, hsa-miR-548h-3p,
hsa-miR-564, hsa-miR-561-3p, hsa-miR-32-3p, hsa-miR-152-3p, hsa-miR-6817-3p, hsa-miR-7110-5p, hsa-miR-543, hsa-miR-513c-3p, hsa-miR-6887-5p, hsa-miR-5087, hsa-miR-425-5p, hsa-miR-4452, hsa-miR-501-5p, hsa-miR-548e-3p, hsa-miR-208a-5p, hsa-miR-4694-3p, hsa-miR-548s, hsa-miR-548ac, hsa-miR-6845-5p, hsa-miR-34c-5p, hsa-miR-6748-5p, hsa-miR-4709-3p, hsa-miR-6770-5p, hsa-miR-7106-5p, hsa-miR-301b-3p,
hsa-miR-200a-3p, hsa-miR-4424, hsa-miR-3173-5p, hsa-miR-4724-3p, hsa-miR-297, hsa-miR-4506, hsa-miR-329-3p, hsa-miR-4716-5p, hsa-miR-331-3p, hsa-miR-520f-3p, hsa-miR-7515, hsa-miR-3620-3p, hsa-miR-146a-3p, hsa-miR-545-3p, hsa-miR-5192, hsa-miR-221-5p, hsa-miR-27a-5p, hsa-miR-3658, hsa-miR-409-3p, hsa-miR-4654, hsa-miR-7150, hsa-miR-5189-5p, hsa-miR-4649-3p, hsa-miR-5008-3p, hsa-miR-4536-5p,
hsa-miR-4731-5p, hsa-miR-302f, hsa-miR-6715b-5p, hsa-miR-3927-3p, hsa-miR-527, hsa-miR-128-2-5p, hsa-miR-766-3p, hsa-miR-656-3p, hsa-miR-548at-3p, hsa-miR-4418, hsa-miR-4520-5p, hsa-miR-4528, hsa-miR-15a-5p, hsa-miR-762, hsa-miR-4747-5p, hsa-miR-574-5p, hsa-miR-518d-3p, hsa-miR-6873-5p, hsa-miR-383-5p, hsa-miR-1909-3p, hsa-miR-6720-5p, hsa-miR-3136-5p, hsa-miR-338-5p, hsa-miR-6887-3p, hsa-miR-323a-5p,
hsa-miR-4421, hsa-miR-548ap-3p, hsa-miR-24-3p, hsa-miR-4747-3p, hsa-miR-4639-3p, hsa-miR-367-3p, hsa-miR-6131, hsa-miR-548j-5p, hsa-miR-518b, hsa-miR-4699-3p, hsa-miR-203a-5p, hsa-miR-4423-5p, hsa-miR-196b-5p, hsa-miR-105-5p, hsa-miR-758-3p, hsa-miR-5580-3p, hsa-miR-506-3p, hsa-miR-6856-5p, hsa-miR-548ar-5p, hsa-miR-6803-5p, hsa-miR-5088-5p, hsa-miR-3938, hsa-miR-3190-3p, hsa-miR-519d-3p, hsa-miR-5698,
hsa-miR-6860, hsa-miR-6752-3p, hsa-miR-138-1-3p, hsa-miR-4537, hsa-miR-139-3p, hsa-miR-3670, hsa-miR-365b-3p, hsa-miR-223-5p, hsa-miR-6512-3p, hsa-miR-1298-3p, hsa-miR-4295, hsa-miR-4472, hsa-miR-4277, hsa-miR-1295b-3p, hsa-miR-122-3p, hsa-miR-3910, hsa-miR-190a-3p, hsa-miR-3679-3p, hsa-miR-194-5p, hsa-miR-365a-3p, hsa-miR-6088, hsa-miR-3672, hsa-miR-3652, hsa-miR-3977, hsa-miR-9500,
hsa-miR-539-5p, hsa-miR-4505, hsa-miR-616-5p, hsa-miR-3664-5p, hsa-miR-4678, hsa-miR-4692, hsa-miR-6126, hsa-miR-4488, hsa-miR-346, hsa-miR-8089, hsa-miR-3150a-3p, hsa-miR-1200, hsa-miR-6516-5p, hsa-miR-3137, hsa-miR-4293, hsa-miR-1271-5p, hsa-miR-1257, hsa-miR-6872-3p, hsa-miR-4746-5p, hsa-miR-208b-3p, hsa-miR-224-3p, hsa-miR-3622a-3p, hsa-miR-6795-5p, hsa-miR-411-5p, hsa-miR-7155-3p,
hsa-miR-103b, hsa-miR-145-3p, hsa-miR-660-5p, hsa-miR-552-3p, hsa-miR-216b-3p, hsa-let-7b-5p, hsa-miR-7106-3p, hsa-miR-6761-5p, hsa-miR-3133, hsa-miR-3975, hsa-miR-188-5p, hsa-miR-548d-5p, hsa-miR-144-3p, hsa-miR-3529-3p, hsa-miR-214-3p, hsa-miR-4766-5p, hsa-miR-7110-3p, hsa-miR-4698, hsa-miR-1292-5p, hsa-miR-6812-5p, hsa-miR-8061, hsa-miR-1291, hsa-miR-185-5p, hsa-miR-222-3p, hsa-miR-329-5p,
hsa-miR-5589-3p, hsa-miR-4435, hsa-miR-379-5p, hsa-miR-4653-5p, hsa-miR-7-2-3p, hsa-miR-1321, hsa-miR-362-3p, hsa-miR-376a-3p, hsa-miR-548y, hsa-miR-548az-5p, hsa-miR-1915-5p, hsa-miR-4317, hsa-miR-1297, hsa-miR-4682, hsa-miR-4325, hsa-miR-6878-5p, hsa-miR-6805-3p, hsa-miR-375-3p, hsa-miR-454-5p, hsa-miR-330-5p, hsa-miR-4251, hsa-miR-6861-3p, hsa-miR-6859-3p, hsa-miR-6729-5p, hsa-miR-3117-5p,
hsa-miR-657, hsa-miR-6737-5p, hsa-miR-5584-3p, hsa-miR-7704, hsa-miR-1281, hsa-miR-1273h-3p, hsa-miR-548n, hsa-miR-1262, hsa-miR-448, hsa-miR-516a-5p, hsa-miR-6077, hsa-miR-93-5p, hsa-miR-6780b-5p, hsa-miR-4313, hsa-miR-376c-5p, hsa-miR-4742-5p, hsa-miR-376c-3p, hsa-miR-6734-5p, hsa-miR-590-5p, hsa-miR-372-3p, hsa-miR-153-5p, hsa-miR-6744-3p, hsa-miR-548ak, hsa-miR-8063, hsa-miR-1255b-2-3p,
hsa-miR-1273c, hsa-miR-4519, hsa-miR-4680-3p, hsa-miR-4525, hsa-miR-6871-3p, hsa-miR-3622b-3p, hsa-miR-4634, hsa-miR-2052, hsa-miR-339-5p, hsa-miR-4265, hsa-miR-4759, hsa-miR-5582-5p, hsa-miR-6771-3p, hsa-miR-3912-5p, hsa-miR-3140-5p, hsa-miR-8071, hsa-miR-3922-3p, hsa-miR-433-5p, hsa-miR-552-5p, hsa-miR-3155b, hsa-miR-6089
